Organism: Homo sapiens
Source: Gene Ontology annotations
Aspect: biological process
Evidence codes: IBA biological aspect of ancestor; IDA direct assay; IEA electronic annotation; IMP mutant phenotype; ISS sequence or structural similarity

Genes annotated directly (28):
- ITGB7 (integrin subunit beta 7): involved in, IMP (has input ITGA4) PMID:23986478
- FERMT3 (FERM domain containing kindlin 3): involved in, IMP (occurs in lymphocyte; occurs in lymphocyte; has input FN1) PMID:19234460
- ITGA8 (integrin subunit alpha 8): involved in, IMP PMID:24439109
- PEAK1 (pseudopodium enriched atypical kinase 1): involved in, IDA PMID:20534451
- KIF14 (kinesin family member 14): acts upstream of or within, IDA PMID:23209302
- EPHB3 (EPH receptor B3): involved in, IDA PMID:15536074
- SRGAP2 (SLIT-ROBO Rho GTPase activating protein 2): involved in, IMP PMID:20810653
- RADIL (Rap associating with DIL domain): acts upstream of or within, IDA PMID:23209302 | involved in, IBA
- RHOA (ras homolog family member A): involved in, IMP PMID:31570889
- PIK3R1 (phosphoinositide-3-kinase regulatory subunit 1): involved in, ISS
- LAMA5 (laminin subunit alpha 5): involved in, IDA PMID:16236823; IBA; IEA
- ILK (integrin linked kinase): involved in, IMP PMID:19118217; IBA
- TEK (TEK receptor tyrosine kinase): involved in, IMP PMID:18425119
- RAC1 (Rac family small GTPase 1): involved in, IMP (happens during neutrophil chemotaxis) PMID:19625648; IMP PMID:28886345
- LAMB1 (laminin subunit beta 1): involved in, IDA PMID:16236823; IBA
- LAMC1 (laminin subunit gamma 1): involved in, IDA PMID:16236823; IBA
- ANTXR1 (ANTXR cell adhesion molecule 1): involved in, IDA PMID:16762926
- ITGA4 (integrin subunit alpha 4): involved in, IMP (has input ITGB7) PMID:23986478
- ITGAV (integrin subunit alpha V): involved in, IDA PMID:24658351
- EPHA1 (EPH receptor A1): involved in, IDA PMID:19118217
- TYRO3 (TYRO3 protein tyrosine kinase): involved in, ISS
- FN1 (fibronectin 1): involved in, IDA PMID:16236823; IDA (occurs in fibroblast) PMID:19126672; IMP (has input integrin alphav-beta3 complex) PMID:24658351
- ITGB3 (integrin subunit beta 3): involved in, IDA PMID:24658351
- RAB1A (RAB1A, member RAS oncogene family): involved in, IEA
- VAMP3 (vesicle associated membrane protein 3): involved in, ISS
- PARVA (parvin alpha): involved in, IMP PMID:11331308; IBA; IEA
- EFNA1 (ephrin A1): involved in, IDA PMID:10655584
- SRCIN1 (SRC kinase signaling inhibitor 1): involved in, IMP PMID:17525734

Genes annotated directly: involved in, IBA (10):
PXN, NTN5, LAMB4, PARVB, LAMC3, LAMB3, PARVG, LAMB2, NTN4, MEGF11

Genes annotated directly: involved in, ISS; IEA (4):
FER FERMT2 MICALL2 POPDC1

GO term: substrate adhesion-dependent cell spreading
The morphogenetic process that results in flattening of a cell as a consequence of its adhesion to a substrate.
Identifier: GO:0034446
Synonyms: cell spreading during cell substrate adhesion; substrate adhesion dependent cell spreading
Parent terms: is a cell-substrate adhesion
